Set: abnormal peyer's patch size
Species: Mus musculus (genes given as human orthologs)
Database: Harmonizome dataset MPO Gene-Phenotype Associations
Description: anomaly in the size of the protruding lymphoid tissue located on the mucosa of the small intestine that is composed of densely packed B cell follicles (Mammalian Phenotype Ontology, MP_0008134)
Link: http://www.informatics.jax.org/searches/Phat.cgi?id=MP:0008134
Set type: phenotype
Association: gene-phenotype associations from phenotyping studies of knockout mice
Measurement: association by various assays depending on phenotype

Genes (36):
BCL3, CACNB4, CCR7, CTNNB1, CXCL13, CYLD, FAS, GCSAM, ICOS, IGHM, IL2RG, IRAK3, ITGA4, ITGB7, JAK3, LYN, MADCAM1, NFKB1, NFKB2, NFKBIA, NKX2-3, NLRP6, NOD2, PRKCZ, PRKDC,
PTEN, PYCARD, RELB, RGS1, RIGI, RUNX1, SPPL2A, TNF, TNFRSF11A, TNFSF11, TOX
